# symptomatic

Organism: Homo sapiens
Source: Harmonizome dataset GeneRIF Biological Term Annotations
Set type: biological term
Association: gene-biological term associations from literature-supported statements describing functions of genes
Measurement: association by literature curation

Genes (141):
A2M, ABCB4, ABCD1, ABCG8, ACAN, ACHE, ACVRL1, ADIPOQ, AHSG, ALOX5, APOA1, APOB, AR, ATP13A2, AVP, BRAF, BTK, CALCA, CAMSAP2, CASR, CCM2, CCR5, CD163, CD27, CD40,
CD40LG, CD68, CDH5, CDHR5, CEACAM5, CETP, CLCN7, CLU, CMA1, CNOT3, COMT, CPT2, CRP, CX3CL1, CX3CR1, CXCL8, CYP24A1, CYP2C19, DMD, DNAJB6, DYSF, ENG, F2, F3, F5,
F7, FCGR2A, FGF2, FOXP3, FUT2, G6PD, GDF5, GHR, GRN, GSTM1, GYPA, HAVCR2, HBA1, HGF, HLA-A, HLA-B, HLA-DRB1, HMOX1, HP, ICAM1, IFNG, IGF1, IL10, IL18, IL1B,
IL4, IL5, IL6, IL9, IRF3, ITLN1, JAK2, KCNH2, KRT12, LCT, LEPR, LPA, LTA, MBL2, MEFV, MICA, MICB, MMP10, MMP9, MT-TK, MTHFR, MUC1, MX1, NEWENTRY, NPPB,
NPY2R, NR3C2, NT5E, OTC, PAPPA, PCSK6, PF4, PICALM, PLA2G7, PLAT, PLAUR, PLIN2, PRNP, PROC, PROM1, PROS1, PROZ, PRPF31, RANBP2, RYR1, SDC1, SELP, SERPINE1, SLC22A5, SLC6A4,
SNCA, SOD1, SPP1, TGFB2, THBD, TLR2, TLR3, TLR4, TLR9, TNF, TOR1A, TRPV1, UGT1A1, VCAM1, VDR, VEGFA
